Organism: Rattus norvegicus
Source: Alliance of Genome Resources disease annotations
Evidence codes: IDA direct assay; IEA electronic annotation; IEP expression pattern; IMP mutant phenotype

Associated genes (10):
- Cyp11a1 (cytochrome P450, family 11, subfamily a, polypeptide 1): marker, IEP PMID:17880366
- Edn1 (endothelin 1): marker, IEP PMID:17880366
- Hsd3b1 (hydroxy-delta-5-steroid dehydrogenase, 3 beta- and steroid delta-isomerase 1): marker, IEP PMID:17880366
- Il6 (interleukin 6): marker via orthology, IEA based on IL6 (Hsa)
- Kiss1r (KISS1 receptor): implicated via orthology, IEA based on KISS1R (Hsa)
- Lep (leptin): implicated, IDA PMID:21790658
- Prkg1 (protein kinase cGMP-dependent 1): marker, IEP PMID:20463352
- Prop1 (PROP paired-like homeobox 1): implicated via orthology, IEA based on PROP1 (Hsa)
- Star (steroidogenic acute regulatory protein): marker, IEP PMID:17880366
- Tp53 (tumor protein p53): implicated, IMP (Tp53<em1Sage>) PMID:28834365; IMP PMID:28834365

Further genes annotated to more specific terms (94):
- Vdr (vitamin D receptor)
- Hrob (homologous recombination factor with OB-fold)
- Tcf12 (transcription factor 12)
- Eif2s3y (eukaryotic translation initiation factor 2, subunit 3, structural gene Y-linked)
- Sry3A (sex-determining region Y protein 3A)
- Map3k1 (mitogen-activated protein kinase kinase kinase 1)
- Clpp (caseinolytic mitochondrial matrix peptidase proteolytic subunit)
- Gnrh1 (gonadotropin releasing hormone 1)
- Hars1 (histidyl-tRNA synthetase 1)
- Rab18 (RAB18, member RAS oncogene family)
- Hs6st1 (heparan sulfate 6-O-sulfotransferase 1)
- Esr2 (estrogen receptor 2)
- Rnf216 (ring finger protein 216)
- Dcaf17 (DDB1 and CUL4 associated factor 17)
- Tbc1d20 (TBC1 domain family, member 20)
- Twnk (twinkle mtDNA helicase)
- Nr5a1 (nuclear receptor subfamily 5, group A, member 1)
- Fgf17 (fibroblast growth factor 17)
- Fshb (follicle stimulating hormone subunit beta)
- Hars2 (histidyl-tRNA synthetase 2, mitochondrial)
- Alpl (alkaline phosphatase, biomineralization associated)
- Sox9 (SRY-box transcription factor 9)
- Zfpm2 (zinc finger protein, multitype 2)
- Eral1 (Era-like 12S mitochondrial rRNA chaperone 1)
- Mrps22 (mitochondrial ribosomal protein S22)
- Akr1c14 (aldo-keto reductase family 1, member C14)
- Fancl (FA complementation group L)
- Il17rd (interleukin 17 receptor D)
- Wdr11 (WD repeat domain 11)
- Alk (ALK receptor tyrosine kinase)
- Igfbp3 (insulin-like growth factor binding protein 3)
- Mcm9 (minichromosome maintenance 9 homologous recombination repair factor)
- Sohlh1 (spermatogenesis and oogenesis specific basic helix-loop-helix 1)
- Gnrhr (gonadotropin releasing hormone receptor)
- Rab3gap2 (RAB3 GTPase activating non-catalytic protein subunit 2)
- Spidr (scaffold protein involved in DNA repair)
- Akp3 (alkaline phosphatase 3, intestine, not Mn requiring)
- Tacr3 (tachykinin receptor 3)
- Nhlh2 (nescient helix loop helix 2)
- Stard13 (StAR-related lipid transfer domain containing 13)
- Dusp6 (dual specificity phosphatase 6)
- Zmat2 (zinc finger, matrin type 2)
- Akr1c19 (aldo-keto reductase family 1, member C19)
- Dhh (desert hedgehog signaling molecule)
- Psmc3ip (PSMC3 interacting protein)
- Akr1c12l1 (aldo-keto reductase family 1, member C12-like 1)
- Zswim7 (zinc finger, SWIM-type containing 7)
- Lars2 (leucyl-tRNA synthetase 2, mitochondrial)
- Pnpla6 (patatin like domain 6, lysophospholipase)
- Cbx2 (chromobox 2)
- Ercc6 (ERCC excision repair 6, chromatin remodeling factor)
- Lhb (luteinizing hormone subunit beta)
- Alpp (alkaline phosphatase, placental)
- Tac3 (tachykinin precursor 3)
- Stard8 (StAR-related lipid transfer domain containing 8)
- Sox10 (SRY-box transcription factor 10)
- Akr1c1 (aldo-keto reductase family 1, member C1)
- Sema3a (semaphorin 3A)
- Phf6 (PHD finger protein 6)
- Rab3gap1 (RAB3 GTPase activating protein catalytic subunit 1)
- Lmna (lamin A/C)
- Fgfr1 (Fibroblast growth factor receptor 1)
- Prok2 (prokineticin 2)
- Kiss1 (KiSS-1 metastasis-suppressor)
- Nsmf (NMDA receptor synaptonuclear signaling and neuronal migration factor)
- Dap3 (death associated protein 3)
- Tspyl1 (TSPY-like 1)
- Spry4 (sprouty RTK signaling antagonist 4)
- Wfdc17 (WAP four-disulfide core domain 17)
- Eif2s3 (eukaryotic translation initiation factor 2 subunit gamma)
- Prokr2 (prokineticin receptor 2)
- Akr1c3l1 (aldo-keto reductase family 1 member C3-like 1)
- Atrx (ATRX, chromatin remodeler)
- Nr0b1 (nuclear receptor subfamily 0, group B, member 1)
- Dhx37 (DEAH-box helicase 37)
- Nr2f2 (nuclear receptor subfamily 2, group F, member 2)
- Hsd17b4 (hydroxysteroid (17-beta) dehydrogenase 4)
- Cul4b (cullin 4B)
- Dlc1 (DLC1 Rho GTPase activating protein)
- Chd7 (chromodomain helicase DNA binding protein 7)
- Fezf1 (Fez family zinc finger 1)
- Akr1c13 (aldo-keto reductase family 1, member C13)
- Igf1 (insulin-like growth factor 1)
- Fgf8 (fibroblast growth factor 8)
- Pnpla7 (patatin like domain 7, lysophospholipase)
- Alpi (alkaline phosphatase, intestinal)
- Ndnf (neuron-derived neurotrophic factor)
- Fshr (follicle stimulating hormone receptor)
- Sry (sex determining region Y)
- Bmp15 (bone morphogenetic protein 15)
- Nup107 (nucleoporin 107)
- Polr3a (RNA polymerase III subunit A)
- Akr1c2 (aldo-keto reductase family 1, member C2)
- Flrt3 (fibronectin leucine rich transmembrane protein 3)

Disease: hypogonadism
A gonadal disease that is characterized by diminished functional activity of the gonads.
Identifier: DOID:1924
Synonyms: hypergonadotropic hypogonadism
Parent terms: is a gonadal disease
Child terms with annotated genes: Borjeson-Forssman-Lehmann syndrome (1); Warburg micro syndrome (4); hypomyelinating leukodystrophy 7 (1); MEHMO syndrome (2); syndromic X-linked intellectual disability Cabezas type (1); X-linked intellectual disability-hypotonic facies syndrome-1 (1); hypogonadotropic hypogonadism (33); Boucher-Neuhauser syndrome (2); De Sanctis-Cacchione syndrome (1); Woodhouse-Sakati syndrome (1); gonadal dysgenesis (52); eunuchism (2); Martsolf Syndrome (1)
